Disease: Symphalangism affecting the phalanges of the hand
Species: Homo sapiens
Database: DisGeNET, all sources
UMLS: C4021390
Class: Anatomical Abnormality

Score 0.1 to 0.3 (13):
- BMPR1B (bone morphogenetic protein receptor type 1B)
- CHRNG (cholinergic receptor nicotinic gamma subunit)
- SLC26A2 (solute carrier family 26 member 2)
- FGF9 (fibroblast growth factor 9)
- FGFR2 (fibroblast growth factor receptor 2)
- HOXD13 (homeobox D13)
- MYH3 (myosin heavy chain 3)
- MYH8 (myosin heavy chain 8)
- ROR2 (ROR family WNT receptor 2)
- GDF5 (growth differentiation factor 5)
- NOG (noggin)
- PTDSS1 (phosphatidylserine synthase 1)
- BHLHA9 (basic helix-loop-helix family member a9)
